EZH2 myotube hg19
Homo sapiens, Enrichr library ENCODE TF ChIP-seq 2015

Set type: target genes near binding peaks of a transcription factor in ChIP experiments
Resource: http://genome.ucsc.edu/ENCODE/downloads.html

Genes (1999):
GARIN3, PDE9A, BCORP1, BEND4, LRFN2, VIPR2, ARHGEF15, FTSJ3, KRT74, MIR4760, PROK1, SLC35F1, CFAP92, RAB6C, ARHGAP6, DHH, TRIB3, CD84, CPEB1, MIR3914-2, NPTX1, FHL2, KAT14, S1PR3, STH,
TMEM255B, HSD17B12, OR4D10, DOCK8, SRRM4, PEBP4, PLPPR3, NOVA1, ARTN, AKR1B10, LOC100129361, LOC389023, HTR3D, ZSCAN2, SV2C, HCCAT5, GABRQ, GCAT, EGF, CYP4F22, DEFB133, MIR4439, LRP2, OR56A1, NSG1,
RERG, CHRNA7, SLFN13, SKA2, H2BC13, ELFN2, DPP10, SULT2B1, NPDC1, RLIG1, CNMD, RPL3L, STK33, PLAC1, PCDHAC2, STK3, SYCP1, UGT8, RPL17, OASL, CDH7, TRANK1, SLC16A4, MIR4756, OR1L8,
LBX1, HPD, UPF3B, ZNF280B, FDX1, CDC27, AGK, CMYA5, PPM1N, CRYBG1, SIDT1, RETREG1, TMPRSS11B, SLC25A48, RAET1L, GAR1, DGKK, OR5A2, TET1, RUFY3, ATP1A1-AS1, AGT, NSMCE4A, STATH, ZNF574,
GPR85, MGC12916, KHDRBS2, H2AX, IST1, ETFDH, S100A10, CCDC178, OR4N5, TM6SF1, NAGPA, NOL8, MAP2K1, RNF43, CDH8, UBE2L6, BCAP29, SUSD4, NRK, KCNQ3, PLS1, ZAR1, SLU7, SCNN1G, CATSPERB,
GDF10, TAS2R16, FAM53C, HTR2A, SPAG8, ZNF295-AS1, LOC100287879, CLYBL, EXPH5, SLC6A7, KCNJ9, CHMP1B, SPAG6, SMIM20, TMEM14A, KRT6B, PFN3, ASF1B, NTSR2, ISLR, SLC22A17, GPR139, SFMBT2, ZNF556, CASP4,
ANKRD18DP, PSD, ATP6V1E2, MIR2681, MIR548X, ABRA, GCHFR, LOC284576, PRICKLE2, GLMP, BRCA1, WNK3, FLT4, MIR4325, LIN7A, KRT26, LOC100287792, RAB17, CFAP144, ATG14, SPINK2, LOC100271832, CFD, CLEC3A, CYSRT1,
KCNE2, NIPSNAP3A, UBE2I, RAET1K, SLC1A1, SETMAR, CACNA2D2, LEMD1, DEFB113, P4HB, MIR4486, MED12L, R3HCC1L, SHISAL2A, NR2C1, BBOF1, SMIM11, INSL4, TNFSF12, EMBP1, LOC257358, SHTN1, LRATD1, PEX19, FAM138D,
TOX3, RYR2, PCDHB8, LBX1-AS1, SPATS1, LPAR3, DPAGT1, C3orf80, TK2, SALL1, SNCA, SSTR1, SLC47A2, MAP6, GABRA4, ZSCAN10, ASCL1, LINC01553, ANKRD65, PRKG1, NOS1AP, DLX4, CD68, SULF2, ZMYND15,
MIR155, SACK1F, MGC16275, STRA6, AKAIN1, CDS1, SIAE, DENND2A, SORBS2, ESRRG, TES, PEX7, SLC17A1, SMAD6, PEX5, TBC1D2, TF, LOC100131366, SLCO2A1, LOC100652739, ELAPOR2, ZFYVE19, FAM120A2P, NCMAP, IMMT,
CRYGD, H1-3, AP2B1, ADGRF2P, WBP2NL, GALR3, WDR83OS, ENTPD5, ARPP21, GPR32, BATF2, GGTA1P, PMM1, KIRREL2, NLGN1, SYNE1, SERPIND1, MEFV, CCR5, RABGGTB, NPM3, TCIM, IL17RA, DTNA, TMEM63C,
MDFI, NPM2, SLC39A8, ATP6V0E2, HTR2C, ACKR3, FUT9, HAMP, ACSS1, CNTNAP1, KCNF1, ZNF410, SYCN, ANKRD1, TSPAN8, ZDHHC13, SLC12A2-DT, GSR, LRRC36, PRKAR1A, LINC03103, DNAJB4, LOC146481, BAALC, SYNE3,
SLC5A8, SNX22, ARL6IP4, IL33, IVD, KRT18P55, MIR3115, PRR11, AQP9, LYSMD1, SNORD19B, SEC14L4, GGT1, CDH19, SRGAP1, LOC728012, ARHGEF16, PRKCZ, MRAP2, SLC5A7, AIFM3, CLCA4, FBXO6, LCP1, PCLO,
ASPDH, MMD, RPL13P5, PADI2, FREM3, OR4K15, MIR3621, CADM4, CEACAM20, ZBED11, RBPMS2, DYDC1, ARHGAP1, SAMD13, TIPIN, KIRREL3-AS3, HPCAL4, DIO3, ALOX15, RNF180, MMRN1, LOC389493, POU2AF2, PLRG1, IQCF1,
SLITRK6, SPTLC3, SLC11A1, MIR935, TMOD1, PARP12, LOC100133461, IL17RD, ESX1, FANCE, LOC100129620, FAM131B, RTN4RL1, BICDL2, RAG1, PP12613, PLA2G4F, LOC653160, AXDND1, CA3, C5orf52, SLC10A2, WNT2, LOC283867, ATP6V1E1,
LRR1, CDKL2, IZUMO1, GRIK3, XKR5, DCPS, SNORD49B, EIF2D, C2CD4B, FADS6, GLYATL2, SOSTDC1, TRPC6, GSTZ1, RAB33A, MOGAT1, MEIS2, RPL10, CHRNA5, TFAP2E, LOC100506233, CPLX2, AP3M2, ADM, ZFP3,
BCL10, PPP1R3G, SPART, C4BPA, NCR3LG1, SLC7A7, GRIN2A, DBNDD2, CD1A, ACHE, CECR2, DBF4B, SNRPB, GLB1L2, SPAG1, DGLUCY, FLJ21408, LOC149950, KRTAP10-4, CHST13, MIR4520-2, BRINP2, RPS7P5, PLXNA4, AOC1,
CCDC170, PGCKA1, VPS33B, DCAF4L2, CFAP90, LCE4A, INTS6L, TUBB4A, THBS1, PRNP, UCN, C3orf36, SAMD14, LOC127841, SHD, QRSL1, CCL18, TMEM51-AS1, OLAH, CYP20A1, DMRT2, LORICRIN, RPS10-NUDT3, FOLR1, GNPDA2,
SNORD22, CHST6, LINC-PINT, ERC2-IT1, KIRREL3, TRPM3, CIMIP4, ZBTB18, DBX2, PHGDH, C4orf46, SOWAHB, PLCXD1, CYP2J2, MOB3B, DIRAS2, TMEM196, MIR372, AKR1E2, PHF24, EVL, SNORD51, RPS5, NMI, HLA-H,
LINC00102, GLP1R, ZNF546, NHSL2, RAB3B, GPR158, LOC80054, IMMP2L, CLUHP3, CLMP, CR2, RNF112, SNHG9, PI15, LOC100128946, SNORD114-27, LOC641467, RGS22, GRIK1, DISP1, MIR34C, SLC30A3, ANK1, TNR, ZNF780B,
IRF5, MIR320D2, DUOXA2, WRAP73, ZFP69B, MIR449C, ASB11, ALG10B, NXPH2, CNPY3, MAOA, LOC100130331, ATF7, SAMD12-AS1, TRAF3IP3, SLC28A2, ROCK1P1, ARHGAP42, KCNS2, PDZD2, SHISAL2B, XPNPEP1, KLF8, SHFL, LOC100144602,
FGF1, MAP3K9, KCND2, LKAAEAR1, ABI3, ZCCHC17, KCNK13, RNF8, SMPDL3A, RUSF1, CPNE7, LOC100507218, TM4SF1, YIPF3, RNF207, MIR128-1, NUDT6, MIR3666, MFSD6L, C9orf152, NID2, SEPTIN1, MCF2L, ITPRIPL1, ELAPOR1,
MIR26A2, CFAP65, MS4A1, NAIF1, CLPSL2, TMEM233, ACBD6, VGLL4, FZD10-AS1, ABCC3, KRT8, LINC02877, GRWD1, MIR520D, PKP2, DST, MTFP1, SRY, ALG9, PRLHR, CEP162, RP2, ADAM8, ZNF408, H2AC16,
FAM13A-AS1, NT5C1A, ZNF790, MIR4764, COL26A1, GDF5, TAS2R7, MGC2889, FBXO40, SLC17A8, AP1G2, FAM24B, TOR4A, NME1, MIA2, GPR12, RUNDC3B, CNTN5, RAB30, SLC8A1, NMUR1, ZSCAN12, LYVE1, MIR7-1, CCR3,
KRT72, BPIFC, CH25H, ZNF841, FOXI3, KCNQ1DN, FEZ2, DIS3, HOXC12, NKRF, FHIT, GRM1, MIR659, MIR629, TPGS1, RFLNA, LIPJ, SPRR2A, MIR559, KRTAP4-12, GARS1, PEX5L, MMP12, LOC100507062, CLCA2,
ICA1, AADAT, TMEM272, GOLM1, NAP1L2, BIK, LINC00242, CRB1, CXCL16, ZBTB16, LOC389705, SNORD61, MIR4289, ADRA1D, SLC39A2, STMND1, ARL6, ECHDC2, MYPN, CHCHD10, WIPF3, CENPF, SMIM43, TAS2R60, CCL16,
MGC15885, PLEK2, MIR4672, URAD, SOST, ICAM1, LOC157381, DNAJC22, PURG, MT1DP, ALDH1L1, CCL26, TFPI2, CBY2, LOC100130581, ACSL6, CRTAC1, CELF3, SRPX2, HSD11B2, PENK, MAP2K6, TMF1, MMP25, TERB2,
SCYL3, HAP1, KIF24, FAM181A-AS1, HOXA11, UBXN11, TRABD2A, CLVS2, SNORD27, LOC646278, GRIK1-AS1, MIR3648-1, TTC22, LINC00092, IFT43, AADAC, SNORD50A, TPRKB, RPTOR, ASIC2, C12orf56, UROD, NPC1L1, CNOT1, NDST3,
GPHN, SNORD21, TMEM14EP, UPK3A, LOC100128505, KLHL35, SNORA24, HUNK, ZBTB8B, OSGIN2, ARHGAP36, PRSS33, TAF15, MIR663B, GJA10, ZC3H4, ARPC4, LOC648809, FAM186A, LOC100500773, POLR2I, LPAR6, TMEM26, COL4A6, MPLKIP,
SMCR8, PPM1E, TAS2R38, SLFN12L, SLIT2-IT1, MRPL38, TEX26, THSD1, HIF3A, EYA4, MED1, PHF21B, MLST8, MIR1243, IL36G, GCSAM, PTCHD1, BSPRY, DSC2, ADARB2-AS1, MIR548AD, MLANA, DOC2A, OR8U3, LOC91948,
IL10, SCGB3A2, POMT2, TMEM179, MAN1C1, ACTR6, CXCR4, TAOK3, MIR1258, DSP, SLC25A38, OR1J2, VWA5B2, TFCP2L1, TMEM235, CXCR2P1, MYOCD, RAP1GAP, UBALD2, TGFB2, ZNF383, MIR124-1, FRG2C, LOC100289509, LIN28B,
SLC7A3, TBC1D7, WWOX, LOC283143, EMILIN2, CLDN3, HESX1, COA6, ENTREP1, HMGXB3, ASTN1, IMMP1L, STK32B, MIR1260A, KCNIP1, LINC00029, ACOT12, SNORD115-45, CALM1, SNORD124, SNORD139, NELL1, IL34, GPT2, LOC100189589,
ACP7, KIF20B, FLJ16779, C9orf50, CPLX4, LOC148145, RIPOR3, ABCC8, TMBIM6, LINC00685, DDX25, BTN1A1, DCANP1, OR6A2, KIAA1328, HSF4, NGFR, CIRSR, OVCH2, CACNB4, DDX20, H2BC8, MIR4714, LOC400456, ST6GALNAC3,
TMEM215, CRYGN, TUBB4B, CYP26A1, OXGR1, EREG, ABCA1, NSUN6, KCNU1, NSUN7, MSX2P1, DBI, ARHGAP40, BMS1, PRSS12, KPRP, NOC2L, SEC14L3, ZNF260, BABAM1, USP16, KCNH8, CCNB1IP1, SNF8, SNORA65,
LGR5, ABRAXAS2, ZNF225, MDH1, AFG2A, LVRN, MIR4288, SLC37A2, DYNLT5, BOLA3-DT, RPS2, ESPN, MIR371B, PPEF2, CSTF2T, SNORD116-11, B3GNT3, MAPK4, MIR3914-1, DKK2, TUSC1, RASEF, TBCCD1, ANGPT1, GATA5,
FAM24B-CUZD1, SLC25A4, LITAF, ZNF646, SNW1, CYP8B1, ARHGAP24, CYP2S1, POU4F1, GBGT1, SIAH3, SNRNP40, NALF2, RBM5, HES2, REEP1, DEUP1, BCL6B, DNAI2, SYT6, LOC100131208, BANK1, LOC644145, ZNF14, MIRLET7BHG,
PRRG3, PCDHA13, DPYSL2, SNORD113-2, PHKB, LRRC74A, SNORA52, STARD10, LRRC55, RBP7, DEFB129, DMRTA2, METTL13, SCRT1, IGF2, CHST5, MIR4531, FRMD7, FLJ43390, CIB2, LINGO3, CYP4F12, SGCA, GLIPR1, ECH1,
IFNW1, KRTAP22-2, SYT2, SNRPD2P2, H2BC9, TMEM218, EPN3, SHMT2, CD1D, AKR1A1, EPDR1, FGF10, FBXW8, UCHL1, BMP5, GABRB1, HAR1B, DIPK1C, SLC2A4, EXOSC5, BDNF, ANKRD34C, ACSBG1, PSMB2, KDM4A,
HELT, GIMAP4, NTS, CPVL, LINC03042, MIR744, GNLY, MMP23B, P2RX2, RPL36, ART5, MYOF, MRGPRG, CCDC180, ACTR10, TASOR, CARMIL2, TMEM176A, S1PR5, PKDREJ, ROPN1L, NAALAD2, SPATA6L, MIR34B, CLDN23,
LOC100507246, ATP6V1C2, MOCS3, C8orf34, DRC4, FER1L6, ADAMTS20, ATF7IP2, L3MBTL1, SMPDL3B, HSD17B11, GLS2, TLE2, RGS21, SNORA2C, MEDAG, TMEM125, CWC15, RASD2, ZNF391, PRR18, CCDC198, SLC19A3, EPHA3, B3GAT3,
TLL2, LTF, LRRC4B, LOC200261, UTP14A, EMP3, TMEM106B, RIPPLY2, HOXB3, NME1-NME2, GSTO1, LOC729950, OR5L2, MIR221, OR2A14, LMO3, ITGB8, GOT2, LOC100270804, BICD1, SLC35D3, TCEAL6, SNORD90, PRSS37, MLXIPL,
CLPSL1, CHST9, TMEM35A, MINDY4, LOC387895, SINHCAF, OSGEPL1, JAKMIP1, LUZP2, TNFRSF11A, EIF3M, NLGN4Y, STARD3NL, SNX15, SLC25A18, FAM201A, TTYH2, EHF, GRM8, PICK1, LINC02249, RPS10, TYK2, ZDHHC8BP, FXYD5,
PLD5, COXFA4L3, MSL3B, DMKN, ACP6, OPN1SW, KRT18, APLF, TNFRSF9, LBP, SLC12A8, TMC6, RPL36A-HNRNPH2, CLRN1, PDPN, LOC200726, EPCIP-AS1, FAM107B, RGS20, CNPY1, NEUROG1, CFAP276, FASTKD2, BCL2, SDR16C5,
ITGA4, SLC38A2, DGAT2, CA11, LOC728739, CLVS1, COX6A2, GPR21, ACSM4, LOC646324, GPR26, SNHG7, MIR3911, FZD1, D21S2088E, UTF1, THADA, GFI1B, USP1, SLCO4A1, RTL3, ACSS2, ZG16, NXF5, BTRC,
ZC4H2, B3GNT7, APOB, MARK2P9, RNF157, IFI44L, CCDC196, RPL32, LOC285375, FAAH, MAP10, PRDX2, FAM120AOS, LOC727915, MCEMP1, AUTS2, LRTM1, LOC100505619, NXNL1, BHLHA9, EPB41L4A-DT, HS3ST4, GALC, UCP1, MIR889,
CD1E, DNASE2, ADK, TMEM87A, MTNR1B, SCARNA13, SUB1, CRISP3, LINC00472, GUCY2F, LOC100507373, LCE2B, MIR371A, PDE2A, NR5A2, NEK5, WNT10A, ALDH1A1, SNORA49, USHBP1, LIN52, ELSPBP1, PCDHB6, GTF2F2, PIBF1,
PDCD2L, EPHX4, FYTTD1, NOS2, MGP, VWDE, FOXL2NB, SLC35F4, SCAND3, OTOP1, HK3, SNAR-E, ARHGEF26, PCP4, PLPPR4, GSTA1, ERCC6, FAM181A, MN1, H1-5, NKAPP1, REXO6P, MIR3928, PHYHIPL, EFCAB3,
ITIH4, IGSF9, TMEM252, TTC39A, GORASP2, MIR3935, PDZRN3, ETFRF1, RBM26-AS1, WNT6, GBP7, CADM1, RTN4IP1, PGP, ADGRV1, PRSS45P, HDGFL1, FAM215A, CPNE8, HES5, ATG9B, MASP2, OTOAP1, TAAR6, ELK3,
COL6A5, ZFPM2, CDH22, CRYBA2, MOXD1, ARPC4-TTLL3, PPL, QPRT, SNORD114-21, PUS3, CYP7B1, LINC01512, TBL1Y, PIANP, RNF135, EFNB3, SNORD68, MAP3K15, PRPF8, TMEM229A, TTLL10, LOC100507050, TRHDE, ELAVL4, ZNF780A,
POU2F3, EPCIP, ZNF563, PRR19, LOC374443, CD200, LAMA3, CLSTN2, SERHL2, ABTB3, MIR211, POFUT3, ZNF137P, SNORD26, MSS51, PNISR, YIPF6, CACNA1C, SPINK4, CADPS, TEKT1, OR13C3, RIPPLY3, MYH11, CD8A,
WDR91, LOC100652791, IGFBP5, SLC22A25, NCCRP1, KCNJ4, NET1, ACTG2, B3GALNT1, CLP1, IL1RAPL2, PCDHB4, SCNN1B, OCSTAMP, AK5, DUSP28, LHFPL3, FGFBP1, INPP5J, SCRN3, DOC2GP, CLDN1, PACC1, NR1I3, ENKUR,
PMF1-BGLAP, C2CD4C, MADCAM1, FXYD6, TRMT10C, C1QTNF1, FKBP7, SLC60A1, MDH1B, IFT74, TRIM68, CHGB, SLC6A20, HCRTR1, MIR628, MIR184, STAB2, ZNF558, SNORA70G, PPP1R42, HDAC8, LOC154822, SORCS1, SEMA3A, ALKAL1,
CFAP97D1, H3C8, LSR, EVA1C, MIR22, FOXN4, TRPA1, NUP205, LOC100287722, TGIF2LY, MIR4684, MSR1, RTTN, CCDC63, BRD8, WDR41, PLBD1, SPRY1, ADGRF5, DUSP23, RHBDL3, VSTM2A, RPL17-C18orf32, CXADR, VILL,
DPYD, ISL1, SELL, GFOD2, EXOC3L2, MYO5C, ODAD2, ZFAND2B, PMF1, H1-4, TMED7, ZPBP2, PIGO, RPA2, KRT83, GEM, LOC100132987, CCDC39, KCNC1, ZNF668, H4C13, MIR4456, TNFSF4, ADORA2B, PLLP,
GBX2, APOOL, CIBAR1-DT, OCLN, NUBPL, KRTAP15-1, OIT3, SLC6A4, H2AP, HS3ST1, GREB1, VWCE, CCSER1, SGPP2, SLC7A8, ZBED3, AASDH, LOC147093, FRK, PSMD9, C5AR1, PAQR9, ALKAL2, SLC52A1, POU2AF1,
HMCN1, SEC31B, KLHL4, MIR3908, ENTPD3, UBE3D, PCYT1B, AATF, CLDN16, NPVF, SCRT2, PRIM1, POM121L2, TOGARAM1, PDE1C, LOC100268168, KRTAP3-2, SLC9A2, SPOCK1, LINC00954, HAND2, DOK6, MFSD2B, CIART, MIR890,
C10orf95, CD24, MYRIP, FAM47E-STBD1, TOP3A, RNF121, FAM217B, SLC30A10, EPO, FLRT2, CNTN3, FAM184B, MIR1291, MTUS1, ASB15, PRR35, MUSTN1, PLA2G7, MOGAT3, USH1G, GPX2, SLAIN1, SLC2A11, LOC100507462, RHBG,
RAB13, AKAP13, GPAT3, HTR3B, LIPG, SLC34A2, SMOC1, MROH2B, GINS1, KCTD19, TAGAP, GALNTL6, PTCH2, IRX6, ADGRE1, NUSAP1, FAAH2, CD19, NEUROG3, RBM47, SEMA3E, LOC100507495, CES1P1, COL24A1, THBS4,
WNT8B, C2orf66, LPP-AS2, RPL21P44, C1orf226, MUCL3, NPBWR2, ADORA2A-AS1, ARHGAP4, PIGV, ADGRG5, GJC3, GUSBP5, PNMA2, PLIN1, PLPPR5, IL1RAPL1, TDRKH, TNPO2, GDAP1L1, MSMO1, LOC100506462, MCHR2, GALM, VWA3B,
CACNA1B, CCNI2, SPEF2, KIF1A, TTTY11, SCN2B, ADAM33, TIGIT, GRB7, TUBB1, CPNE5, SAXO5, RDH13, SCIN, ZMAT2, RPL26L1, PTPRD, TEKT3, CHODL, LRRC3B, HCK, DNAH8, SPTB, LRRK1, LZTR1,
XG, AQP7, GUCY1A1, UBE2V1, ANO3, CA4, PHLDB3, TAS2R20, LINC00851, SFRP2, LOC100505918, OR52N4, LOC100507096, ADGRL2, WFDC5, RPL13AP17, PKD2L1, PATL2, SIX4, RAB6B, AP3M1, TMC5, SLC18A2, MCC, TXLNA,
INTS4P1, GRIA3, RELN, MIR3193, AAA1, EPHA5, SNORD116-20, ALDH1A3, COL4A5, GLE1, DIAPH3, KRT77, TRIQK, EMX2OS, PRKCG, CCNO, MPP4, OR7E24, TNFSF12-TNFSF13, KCNE4, PWARSN, LINC00593, ALOXE3, KIF20A, PRSS36,
TSHZ2, LOC100505839, NFATC4, MIR148A, DCSTAMP, SLC2A14, SEC23B, SLC27A6, IQGAP3, EPB41L4A, XKR3, SYBU, MLN, TESC, SMCO3, FKBP14, OAS2, TTR, SNORD121B, FMN2, LOC641515, LOC399815, N4BP2L2-IT2, COX6B1, SNORD107,
SKAP1, MARK1, ZNF600, MRPS31, MIR4526, OIP5, FAM3C, EPX, LOC100506343, PRXL2C, LRRCC1, MIR9-2, ANK3, RMST, ZNF77, STRADA, GTF2A1L, PPARGC1A, DMRTA1, G0S2, MC5R, TPGS2, MIR548AJ2, BCL11B, CALHM6,
DOP1B, SDC2, H2AC8, PXMP4, LOC100130987, IL17F, LRRC39, RPE65, HSPB7, CCKBR, METAP2, SFSWAP, SNORD29, IL18BP, AP1G1, LOC285000, JHY, CEP112, WSCD2, NIBAN1, KRTAP5-4, CD163, AGMAT, GNMT, GHSR,
GABPB2, AMOTL2, GABRB2, LOC100132707, MACIR, MGME1, KCNC2, PAPLN, TMED7-TICAM2, IPO5, AKAP3, LOC401134, SBSPON, XAF1, SEMA4G, ZFP37, ULBP1, COMMD6, CIBAR1, SPACA1, PICALM, PRRG4, C1R, MIR147B, SPRY2,
H3C1, LOC100507064, RUBCNL, SLITRK2, TXNRD1, SNORA31, H3-3B, CENPP, TBX21, KLHL34, UNC93B1, ZKSCAN3, TMEM52B, TRIM58, LINC02716, PARVG, C1orf105, GPRC5C, LOC729911, CLEC4D, SNORA72, OR8B12, MDFIC, SLC6A5, MUSK,
CGAS, CCDC28A, DPP6, C4orf36, KRTAP13-1, RGS13, VCAN, CCDC68, ORMDL2, CASP5, MORN5, ADD3, PTCH1, ARSF, MIR4462, LINC00272, ARL9, NUP133, LOC731424, UBE2L3, CHRDL1, ANKRD7, TACR1, APC2, LIPH,
ARHGEF26-AS1, SNORD114-28, METTL14, FAM3B, BTBD17, RSPO3, TREM2, KCNH4, PRTN3, TYR, DYNAP, MARCHF1, SLC66A1LP, KLF9, OPRK1, GRIK1-AS2, NPFFR2, KDM3B, MBNL1, MIR874, DHX30, BRMS1, MYO15B, MRPL17, WBP1,
POLR1C, GZMB, SERTAD1, ACTR5, ANKDD1A, FGF19, RASGRP1, SARNP, GLI2, IKZF3, H4C4, CXCL13, OR5AU1, COL14A1, NXPE1, TACR2, PDC, GLRA3, ELK4, TTN, ACCSL, BAALC-AS2, SYN3, MLF2, ODZ3,
SLC6A14, SIX6, OR52E8, HLCS, FLCN, LRRN2, ELP4, NPBWR1, SCUBE1, UPK2, MTCL3, TTTY10, PRR9, SYT4, FAT3, KPNA7, PIP5K1B, ZBP1, SOCS2, AQP5, MPP2, HTRA3, CDC14B, PIEZO2, PSPN,
SLC44A5, LOC100130015, LOC285847, SLC24A2, GALNT18, DIRAS3, CTNNA3, ACR, SNORD114-4, ADARB2, ARL14, SMIM24, TSPYL5, RNF125, SORCS3, RPL36A, ZNF280A, TLR4, TMEM94, ARID4A, IL15RA, LOC284865, GRIN2D, NTRK2, ACTL6B,
LINC00670, ZNF836, ARC, OR13H1, SEC16B, MIR4307, APOE, SDK2, BOLA3, SCNM1, MIR4755, RNASE12, MAB21L1, CA12, ZMAT4, CDHR2, RRP7A, MROH8, CD34, WDPCP, LOC100379224, FAM43A, MPV17L2, LOC339593, RAB19,
CYP4X1, OR4S2, NCAM2, ARHGAP45, SIRPD, SLC12A1, LOC100506046, STEAP3, C2CD4A, ANPEP, MUCL1, CAMK1G, SOX4, MYL11, YIPF4, TMEM101, NRIP3, GJA4, TMEM273, IFI16, LOC100506497, GUK1, SNORD115-47, RBM4, NPPB,
C14orf180, CPT2, SNHG6, CFAP74, FAM169A, LOC157627, MIR3920, KCNA1, ITGA9, MIR548Q, MTIF3, REX1BD, LINC01549, NWD1, CPO, SGSM1, FAT4, MIR489, ANKRD36BP2, ZSCAN4, TFEC, HDAC1, LHX1, LDLRAD4, PYDC1,
ZBED8, DYDC2, NPY2R, OR8A1, ABCA11P, TNK1, LOC100128361, IL27, TCEA2, LGSN, FAM167A, LDAH, APBB2, KL, MIR657, TIMM17B, CLDN10, GOT1, GNGT2, SLN, FRMPD1, NMBR, RPL7A, SNORD113-9, TSPAN15,
OR51E2, ZNF792, ZNF726, ACSM1, TBCB, CXCL17, WDR36, LAMB4, SUGCT, RPF1, GAS2L1, CLEC2B, CHDH, RBM11, VWA5A, NIN, AEN, TOP1P1, AKR1B15, TAAR9, DNAJB11, PDE1B, GRIN3B, STYK1, DOLPP1,
TP53, AOX2P, RIC3, PKP1, NSG2, C20orf204, TTTY12, MASP1, PRR14L, RSPH3, SAA4, RETN, ZNF804B, SNORA11, SSTR3, CTTNBP2, BCKDHA, SERPINA9, FGF7, MIR2277, SLC7A4, CDCP2, ECM2, FSTL5, FLJ35024,
LOC100507589, KDM4D, LMTK3, UTP3, PABPC3, CCDC184, RHOJ, CYP19A1, CCDC30, KLC3, LOC284661, RAD51C, ANXA6, NIPSNAP3B, LOC286189, EDAR, GEMIN2, KPNB1, CCL17, PCDHAC1, KCNK1, IFNLR1, FXN, NEB, CADPS2,
ATP2C2, IL27RA, MIR4454, ZC2HC1A, ARHGEF4, DYNC2LI1, CA13, GAPT, PTPRN, TRDN, VPS50, LOC283888, GNAL, ATP6V1G3, ZNF528, FBXO41, RAET1G, REM1, UGT3A2, SLC6A1, GLDC, LINC01630, RBIS, GNG13
